Organism: Mus musculus
Source: miEAA, miRPathDB GO Biological process mature

microRNAs (6):
- mmu-miR-151-5p
- mmu-miR-1936
- mmu-miR-3074-2-3p
- mmu-miR-33-5p
- mmu-miR-5110
- mmu-miR-697

microRNA set: intrinsic apoptotic signaling pathway
